Microglial cell, Bone marrow
Mus musculus, CellMarker 2.0

Cell Ontology: CL:0000129
Papers: Monocytes and Monocyte-Derived Antigen-Presenting Cells Have Distinct Gene Signatures in Experimental Model of Multiple Sclerosis. Frontiers in immunology 2019 (PMID 31849962) | Microglia response following acute demyelination is heterogeneous and limits infiltrating macrophage dispersion. Science advances 2020 (PMID 31998844) | Multi-modal Single-Cell Analysis Reveals Brain Immune Landscape Plasticity during Aging and Gut Microbiota Dysbiosis. Cell reports 2020 (PMID 33264626) | iversified transcriptional responses of myeloid and glial cells in spinal cord injury shaped by HDAC17 activity. Science advances 2021 (PMID 33637528)
Tissue: Bone marrow
Condition: normal

Marker genes (10):
- Tgfbr1 (transforming growth factor, beta receptor I): experiment (PMID 33637528)
- Ctss (cathepsin S): experiment (PMID 33637528)
- C1qa (complement component 1, q subcomponent, alpha polypeptide): experiment (PMID 33637528)
- Tmem119 (transmembrane protein 119): experiment (PMID 33264626)
- Trem2 (triggering receptor expressed on myeloid cells 2): experiment (PMID 31849962, 33637528)
- Hexb (hexosaminidase B): experiment (PMID 31849962, 33637528)
- Fcrl2 (Fc receptor like 2): experiment (PMID 31998844)
- C1qb (complement component 1, q subcomponent, beta polypeptide): experiment (PMID 33637528)
- Ly86 (lymphocyte antigen 86): experiment (PMID 33637528)
- P2ry12 (purinergic receptor P2Y, G-protein coupled 12): experiment (PMID 33637528)
